# SETDB1 (SET domain bifurcated histone lysine methyltransferase 1) (part 1 of 5)

Organism: Homo sapiens
Source: GTRD 20.06
Method: at least one ChIP-seq meta-cluster of the factor in the promoter, -1000 to +100 bp from the transcription start site

Bound genes (14291):
AC051619.7, KBTBD6-DT, EIF2S3, LYRM7, ENSG00000267265, PHAX, ENSG00000269069, TM4SF1, AL050338.1, DPEP2, MAST4, XPR1, CSPP1, GLIPR1L2, ENSG00000253379, PTDSS2, ZNF37BP, TMEM223, ANKRD13C, MARK2, MAN1A1, USP38, DGCR8, AGMO, SNX10-AS1,
PARGP1, TMEM102, MRPL13, UBE2E3, MIR7-3, HYCC2, LAMTOR4, AC145285.6, ENSG00000236352, LINC01234, TLL1, METTL15, UBE2M, LAD1, KRABD5, AC010504.1, SYTL2, AP005262.2, SLC39A7, TRIM31, LRRC47, TIGD4, PYCR3, IGF2BP1, UBOX5,
HELZ, SDHB, DIAPH3, CCDC148, LOC124900245, ZNF385B, PHACTR4, KLHL11, PES1, PALS2, FBXW5, DYNC1LI2, TAS2R63P, LHFPL5, PKN1, AKT1S1, RPS23, AC084211.1, LRRC27, EGR3, DCTN5, NAT16, LOC730098, ZNF136, PPP1R12C,
TRIOBP, SLTM, KCNH1, JPX, DDOST, FAM234A, BAALC, H4C11, ULK4, RNVU1-2A, CBX3P2, SNORA14B, LINC00612, SPESP1, C12orf60, NRROS, KHDC1-AS1, PPP1R16A, PKP4, AZI2, ENSG00000225728, CACNA1B-AS2, GGA2, AL583839.1, PAX3,
SMARCA1, IPO5, SH3BP2, PRXL2A, LOC124904863, ZNF8-DT, TCF24, TGDS, RSRP1, NIPA2, DCAKD, PSME1, ZFP90, ABCA3, LINC01563, LCE2A, ZNF563, PHF20, CASC11, SLC38A7, REPS1, PPIL4, BBLN, GAN, CMAHP,
CPVL, SIPA1L1, KIAA1143, MIR6781, RPL18AP1, RNF40, ZNF143-AS1, RPP38-DT, ZC2HC1A, OFD1, NKAPD1, AC024909.1, PGLYRP2, ZNFX1, NDUFA3, IRAG1-AS1, UPF3A, ENSG00000254467, GPS1, DHCR7-DT, CCDC116, AP4M1, RNVU1-4, FBXO47, ENSG00000283515,
TCAF1, DPH5, MBD4, ZNF92, ENSG00000238287, CCT6A, LOC124904631, MDN1, PCDHGA7, ZMYM4, LYPLAL1-DT, PRDX1, COPG2, GTPBP6, DYNLT2, ENSG00000236244, TTC28, USP4, AL161896.1, VPS29, HAPLN1, CDKL3, TBC1D2, MROH6, TOMM5,
TRNAU1AP, PLEKHA6, GRAMD1B, TF, STAG3L4, BRD3, HCG20, KARS1P1, SLC66A2, SEC13, MIR4646, EEF2K, KAZALD1, SZT2, FHIP1A, HNRNPUL2, UNKL, RNF220, TWF2-DT, RAB7A, DPH1, PEDS1-UBE2V1, ZBED5-AS1, MXRA8, MAP4K3,
DGKH, GALK2, AC007950.2, METTL21A, LGALS8, MIR425, CUTA, CEP164, AL160006.1, ENSG00000247324, MAB21L3, AL161668.1, FBXW9, LIG3, ZNF503-AS2, TPTEP1, LINC00665, LRRC28, OAF, ENSG00000269110, RAD52, LEPROT, SEC14L3, UBALD2, AC004233.2,
ENSG00000271616, HNRNPF, IL6RP1, STIMATE-MUSTN1, LSM5, LRRC57, NTAN1P1, PMAIP1, ENSG00000232756, PLA2G15, AC091271.1, HOOK2, PARP6, GPC1-AS1, DSTYK, ENSG00000249345, ATF5, CTNNBL1, BUD13, ENSG00000245059, SMIM29-AS1, AC008735.1, RNU1-67P, CCDC7, COLEC11,
POM121C, DGCR11, COA6-AS1, MYL4, NEK1, PACSIN2, RTF1, TSC22D4, CASP10, CDK11B, NEURL3, ENSG00000270024, NUFIP2, LINC01121, MIR152, EIF3K, CSTF3-DT, LEFTY1, ZNF669, H2BC18, GPX7, ENSG00000115239, RNU6-639P, TPGS1, RNA5SP94,
MRPL43, AC093152.1, MCAM, LINC01339, ENSG00000254692, ADGRF1, CANX, TTLL3, LINC02971, LOC730668, LCMT1, FLRT2-AS1, SAMD13, ABHD14A-ACY1, RIPK3, SSC4D, CLN3, CFAP61, WNT5A, TRMT1, AIF1, LAP3, DKC1, SEC24A, CEP55,
PPP1R3B, TSPAN13, GABPB2, GTF3C2-AS2, FGD5P1, HIPK2, CENPA, C10orf143, CCR5AS, UBE2G1, ZNF420, CRLF3, GABRE, PLOD2, TSSC4, HARBI1, VTRNA1-2, PLK1, AC017083.1, KAT6A, HGD, SNAPC4, EPHA4, SCD, ZDHHC16,
TMEM95, AC007881.3, ENSG00000216624, HS3ST3B1, RBM12B, ASXL2, TRAPPC10, GABBR1, ENSG00000223393, DHODH, NT5DC2, ADCY2, CCDC137P1, LONP1, NFKBIB, ZNF528-AS1, SPTLC2, DHCR24, P2RY1, TMCO4, CFAP251, ZNF667, ENSG00000273297, EIF2AK4, SP2,
AMER1, TSLIG2, NBPF25P, TUBB3, AKR1C3, LZTFL1, SETD1A, CASS4, ENSG00000260608, GID4, C5orf22, ENSG00000251279, ENSG00000258704, UBE2V2, RNU4-1, SH3BGR, AC110285.2, MRPS28, MIR6089, DFFA, JAGN1, TMEM14C, NXF1, GAB2, AFG2B,
TMX1, SYVN1, ZNF281, LINC02476, GAR1, AD000671.3, AC062015.1, PEX6, SCN9A, LOC124902723, SUCLA2, CCN3, P2RX6, TGILR, NPR1, STOML1, RBM43, ZBTB49, MYSM1, DSCR9, ENSG00000272523, TTBK2, MIR33A, AC087388.1, ENSG00000236604,
LRP4, ZNF699, SLC29A1, RPL37A-DT, LOC124904695, IGHEP2, ENSG00000274647, TENM3, RAD9A, MIR22HG, LOC101929566, THBS3-AS1, AP4B1, NTPCR, PTBP3, EIF4G2, GRIN2B, WDR87, LINC02377, AC005944.1, TTC12-DT, PRRC2C, TTC21A, WWP2, ENSG00000260774,
IGF1R, ENSG00000224260, ZNF589, KIAA0825, ST7L, SLC43A3, DAO, IRAK1BP1, FBXO4, ZNF292, LOC105373418, BCL9, ENSG00000198106, ZNF605, BLOC1S2, ENSG00000229068, CPEB2-DT, LOC105372244, RIC1, PUS7L, ENSG00000214908, RNU6-8, SLCO4A1-AS1, PIK3R3, CRYZ,
AC006116.6, ENSG00000185168, HYAL2, NUDT5, EMC7, LINC02104, AC005256.1, LINC02610, C9orf43, ZNF800, KIF9, ENSG00000234614, PAF1, AC120024.1, SH3TC2, CPB2-AS1, AP001271.1, ZNF225-AS1, RNU6-236P, ENSG00000248275, LINC01638, DCTN1, ENSG00000279742, ZBED6, DNAAF6,
ENSG00000280198, PIP4K2A, MIATNB, C1orf122, SNORA24, TMEM51, RFC3, CRYBG2, LYPLA2, VSIG10, ENSG00000261215, ZNF346, HDAC10, VAMP4, SLFN5, HNRNPR, ENSG00000279539, Z82244.2, POLE3, ARID1B, LINC00881, WDR59, POLR1B, ARF5, EEF1A1P23,
GOLT1B, CFAP410, AC118553.1, DYNC1I2, LACTB, FAM234B, HMGB1P43, POU6F2, SNORA57, H2BC27P, ANAPC10, NUF2, ZNF771, RPA2, ENSG00000228839, NAGLU, ALG13, BCDIN3D, PHKA2, H2BC26, UNG, NFATC1, AC093206.1, CTNS, MYO1D,
SCAF11, METTL27, ENSG00000214077, DNAJC28, LRRK1, ENSG00000229917, ZMAT1, SNORD83A, MRPS9, FANK1, ENSG00000254706, SNAP25, ENSG00000242736, EEF1AKMT2, C1R, CHML, RAB5C, USF1, OMA1, MZT2A, ENSG00000116957, PKD1P6, RN7SKP39, Z97205.2, CLDN23,
ENSG00000267581, OVGP1, VPS25, SENP8, KCNH2, ENSG00000261439, OGA, ZKSCAN2, HPSE2, NELFCD, MFF, MEI1, LOC105370906, AURKB, MAGEC2, MTHFSD, BICRA, PHLDA1, TRIM51JP, FGD4, SIGIRR, NDRG1, NEK3, ENSG00000272693, ENSG00000264289,
HCG4P8, RSPH1-DT, MAP4K4, MCC, PRRC2A, AC006974.2, NQO2, FHIT, LOC105373220, DYRK4, LOC101929609, ENSG00000257489, ENSG00000259467, HACL2, POLH, LRRC20, PCYT1B, HAS2-AS1, C16orf95, SLIRP-OT1, THBS4-AS1, ZNF611, DNAL1, FAM124A, RNF20,
FLG-AS1, LINC01777, KCTD9, ZSCAN23, BPNT2, LOC105375523, PSMD12P1, FH, XKR6, TMEM52, SLF2, CCN5, ALDH4A1, ENSG00000225760, ENSG00000188850, FNIP2, ABHD12, GIPR, UQCRC2, UQCRC2P1, ENSG00000248727, RAD23A, ZMYM5, TXNDC17, CREB5,
MIR9-1HG, ENSG00000221990, MT-TL1, ENSG00000278667, SMC3, CPSF1, SCO2, ZNF793-AS1, IL7, CHD1, CDNF, RANBP6, RNF43, IFT81, ENSG00000229999, VCP, ENSG00000226819, MYLK2, ENSG00000253650, MTRF1, LY6G5C, SLC35B3, AP004609.3, AGFG1, ACOT7,
VPS13C, ANKRD2, HFM1, ST8SIA6, PHC3, TIPIN, IP6K1, NUMA1, RAB2A, UXT, GPATCH8, SSNA1, SLC33A1, FBXO16, IFI35, ENSG00000234607, FIZ1, DBP, PDXP-DT, DARS1, C6orf132, ENSG00000224669, COQ7, MIR130AHG, ENSG00000260101,
ENSG00000236686, METAP1D, KDM3A, TNKS2-DT, ATP13A4, AREL1, TPRKB, LAMTOR5-AS1, TEAD4, PLAU, RNU6-781P, WDR70, CNTN2, MAP7-AS1, LOC124900243, LRRC41, ZNF551, SFTA2, LOC101928446, CDC42EP3, CEP250, ENSG00000275674, ARMC9, DUSP10, CABP1,
AL157813.1, OARD1, ROMO1, CAPNS1, TRIM51, SMAD4, TMEM138, PPFIA2, GRB7, SLC67A1, ENSG00000256155, AL109811.4, PAPOLA, RRP36, XPA, POLQ, ENTREP1, H2BC13, NCAPD3, MAP3K7, RPL7P3, SUSD1, HPCA, HTATSF1, SPTBN4,
ENSG00000274845, ADCY3, B4GALT6, SCAANT1, COX7C, RNU4-83P, NAA60, TTC9C, PJVK, ENSG00000272145, EBNA1BP2, GAS2L1, PHC1, ENSG00000251458, FADD, RN7SL749P, RNU4-78P, ERG28, CHCHD2, FSCN1, SUN1, AC022973.4, LOC121627959, ZNF384, AMMECR1,
AAGAB, MIR6877, ENSG00000276991, SGMS1, NDUFB2, PGRMC2, UGP2, SORBS1, AC003084.1, KLF13, TBL2, ANAPC11, RAB3D, ENSG00000238257, LINC01960, TWNK, VWA7, SH2D2A, FRMD4A, SMARCC2, TAF7, TMEM167A, ENSG00000237601, RNF8, GSTM4,
CNDP1, ENSG00000270533, ENSG00000224318, FKBP11, CEACAM19, HAUS6, RNU5D-1, ENSG00000205488, BRMS1L, NFX1, SLX4IP, LINC02093, GHRLOS, TMEM191C, LOC101927609, IFTAP, DAZAP2, BLTP1, MRNIP, MYH7B, AL355870.1, ACSS1, MIR3074, RN7SL41P, CCDC71L,
GPRC5D-AS1, ALOXE3, FKBP7, H2AC21, SCFD2, TMPOP2, AC004522.3, KRT8P46, FAM149B1, RGS2, C20orf96, NEK2-DT, SVEP1, LOC101927269, TONSL, ZFAT, RPS6KA4, YWHAE, ZNF30, ENSG00000229961, RNF212-DT, C1orf53, LTO1, TRIM8, GPR155,
THOC5, UROS, ENSG00000271680, CCDC9B, C1orf74, GFOD3P, ELOVL5, ENSG00000230535, TSPAN17, CDON, SREK1IP1, FBXW11, ZNF425, DCUN1D4, ENSG00000156273, LOC105373953, TUBA1C, RN7SKP91, MRPS18C, ENSG00000227014, ACAD8, ELFN1-AS1, TIRAP-AS1, STT3A-AS1, KCNAB1,
DOCK7, OTUD6B, PALM, RTL8A, BRIP1, ENSG00000259053, PITPNA, KPNB1, TMEM181, STUB1, TOR1B, ENSG00000226767, POLE4, ASF1B, RN7SL786P, GPHRA, PPM1H, LINC01124, BAIAP2L1, P2RX5, TLN2-AS2, HEXA, SLC6A9, ZNF782, CBFA2T3,
TMED7-TICAM2, RPS6P26, EVPL, CALD1, EDN2, PDK1, PPM1E, PSTK, HSPA5-DT, LINC02168, NR4A1, PSMB3, RIC3, TPM3, AC099524.1, TMA16, GTF3C6, PPP1R15B, ENSG00000283208, DDX17, DNAAF10, CCND3, MCRIP1, SEMA3A, ROGDI,
DCTN3, NKAIN1, ENSG00000272721, ZNF230-DT, C1QTNF12, SRSF11, LINC00871, ZFP30, MAPK6-DT, ISYNA1, HMGXB3, PAK1IP1, ENSG00000259424, BACH2, SSRP1, AL356414.1, APP, MOB4, TMX2-CTNND1, LOC124900375, ZNF37A, RPL17P44, RAB5B, RNVU1-28, TACC1,
MAD2L1, CABYR, RNF141, PRPS1, TRIM2, EI24, GOLGA7, ZNF561-AS1, TMEM59, MEIS1, N4BP2, ENSG00000244273, GEMIN5, ASB15-AS1, QPCTL, CADM4, ITPK1, SNX29, NCOA2, SERTAD3, ENSG00000250258, ENSG00000283549, ENSG00000144785, INTS6P1, YTHDF3,
AXIN2, YOD1, RABAC1, TMEM208, PLCH1, FOXA3, TMEM87B, FBXO15, LIG1, DNAJC7, DEPDC4, ARPC3, ENSG00000255864, TMEM198B, HAGHL, TNFRSF10B, TREX1, CATSPERE, ENSG00000231150, NEAT1, AKAP3, ZNF146, ZNF581, VANGL1, QSER1,
TTLL9, ENSG00000232809, IL18BP, FAM184A, ENSG00000252139, EIF1, RNU4-2, FAM174A-DT, PLEKHG3, ENSG00000004866, RBM26, FRMD4B, PRICKLE2-DT, NICOL1, LOC124902860, ENSG00000272921, DNAAF19, ATP6V0E2-AS1, SPINDOC, ENSG00000237351, HDDC3, DPYSL3, RPS3, NPY1R, LOC100419928,
DEPTOR, DHX57, CENPU, ABCD1, SRCIN1, RPS29, RNU6-993P, UPRT, MT-ND6, MT1X, FRG1CP, PSMB1, CNOT4, PAFAH1B1, IGF2BP3, CDKN3, ENSG00000254275, ZSCAN18, NEK9, IQGAP2, KCNJ2, NIFK, TMEM260, DUX4L18, HJV,
CFLAR, SZRD1, AGO3, SFR1, CDK5RAP1, HOXD13, SMPD4, CCDC125, PRDM1, ENSG00000257433, SEMA3C, RPL12, ATP6V1G2, SINHCAF, ULBP1, LSM11, Z95114.4, PHOSPHO2, MIR4757, CATIP-AS1, AC010139.1, DLG4, FRG1BP, EDEM1, B3GALT6,
GCAWKR, LOC100418961, RAD51B, CHD5, POLR2B, ENSG00000253633, CCDC78, ENSG00000246100, ENSG00000283535, SNX21, C8orf58, MTND4P35, AC027088.2, ENSG00000225506, H1-3, IFT70B, DYNC1H1, RN7SL771P, MAT2A, NSMAF, ZNF180, ENSG00000237854, TPMT, AC005899.1, IL1RAP,
H2AJ, AC113194.1, NREP, ENSG00000236240, WEE2-AS1, MTHFS, MSH6, DHDDS, AAAS, PRR29, PDCD11, ACTMAP, CEP95, HOXC9, BLOC1S5, MYC, WBP2, NDUFS7, AC015802.4, WWOX, ABHD4, H3C8, NUDT19, CHD8, GP1BB,
DUSP23, SPOUT1, RNU4-71P, SYCP3, PGAP2, ENSG00000257155, SRI, SLC36A1, ANAPC7, PRR12, NIT1, SPACA6, CCNL1, PRR11, TM9SF2, SQSTM1, AC034102.3, RDUR, FZD4-DT, PSMA2, ENSG00000272525, NR2F2-AS1, KRT8, TM4SF19, CKAP2,
RPF1, SVIL-AS1, AP001160.3, NUDT1, RASSF6, KIF13A, EMC4, LINC00898, DARS2, GNGT2, THRAP3P1, RIPOR3, ARL2, ZNF879, ENSG00000272273, FGF14-AS2, CHTOP, CXADR, PXN, KIR2DL4, AC005759.1, OSCP1, RNU6-1105P, TM9SF1, TMEM160,
GMPR, FAT3, MB21D2, MIR4536-1, CRX, NOL9, TOP3B, PROP1, FBXO17, AC108058.1, SLC36A4, AADACL3, SCARNA2, GTF2IRD1P1, VPS33B, TUBGCP3, MPI, RECQL, SHPK, CSPG5, PSRC1, BBS1, REV1, DNAJC19, AL513477.2,
AC026803.2, COX20, DONSON, KCTD2, ENSG00000229703, C3orf80, DNAJC25-GNG10, PCOTH, ZBTB4, PPCS, EDEM3, ENSG00000229947, PDE4B, ENSG00000232909, MEAF6, MEOX1, ZSCAN20, BCOR, TCEANC, TMEM115, SELENOI, TGOLN2, AP1M1, PRKRIP1, NFIA-AS1,
AL034548.1, UBXN2A, RUNX1T1, RMI2, ENSG00000188365, CDH13-AS2, SLC12A9, PAPSS2, LPIN2, LAMC3, ENSG00000267360, AC022182.1, HUWE1, MIR4269, CSKMT, KIAA1958, VAC14, DAGLA, SNORA13, RPL34P18, UFSP2, AC245519.1, EDC3, ELP2, DNAJC27,
TRBV18, GTPBP3, NRDC, LYPLAL1, DCAF10, FAM178B, ZNF732, UCHL3, ZNF442, ENPP7, IQCH-AS1, TRPV2, LRRC49, ENSG00000236677, FYRD1, ENSG00000263862, PALB2, BCAN-AS2, ZNF10, LOC124906379, HERC4, MED12, FCRLB, KCNK5, MIR103B2,
ENSG00000283189, LINC01411, YPEL2, LINC02366, AC105415.1, ACTG1, PREB, ZNF775, PNPLA8, MTCO3P12, SLC22A23, ENSG00000228144, H2BC7, TAF13, GNAZ, AP001025.1, LDAH, ZNF518A, ENSG00000237980, PPP2R3A, RNASE4, BARHL2, ISCU, ENSG00000225511, ENSG00000232903,
VIPR2, DTWD1, HAUS3, MZF1, LOC105372061, SELENOT, KAT6B, ERCC6L2, DMD, APTR, RNVU1-21, MYBBP1A, TCF4, DSTN, LINC01635, WIPI2, FAU, ZNF689, KDM1A, NDUFAF1, KLHL24, CENPQ, AC093627.7, ANKRD13C-DT, ZNF789,
RIC8B, KANSL1, PDCD2L, NAB2, PEAK1, AC093484.2, GTF2F1, CA13, ALG8, ENSG00000223485, ATP5MG, ENSG00000224121, MIR451B, ABCB6, TLCD3B, CEP83, GIT2, ENSG00000151327, LOC124903098, TBC1D22B, RBAK-RBAKDN, ST7-AS2, CITED2, ID1, GTF2IRD1,
OXNAD1, MANEA, RPLP0P6, OSBPL1A, VTRNA1-3, BKGD, SLC26A2, ZC3H11A, MTERF1, ENSG00000279294, ZNF646, ENSG00000203441, DMAP1, TARID, TUBG1, DAP, C19orf48P, KIFAP3, ST7-OT4, CKLF-CMTM1, DLX6, SMIM20, AC005005.3, AHCTF1, PLS1,
ENSG00000176124, C19orf25, PREPL, PRDX6, ENSG00000226972, CCNC, IMPA2, CARS1, LOXL1-AS1, FOLR1-AS1, PDS5B, MED23, KLF7, ZNF702P, MIR3143, CEP68, SDF2L1, NUP58, RAD17, CCDC39-AS1, CD9, ENSG00000261202, TMEM33, GCFC2, AP2A2,
ENSG00000259066, LOC105371240, DBI, ATG13, ABCB7, RPS12P13, NKPD1, NCAPH2, ENSG00000274430, DLGAP3, DUSP4, USP8, WDR43, PALM2AKAP2, SCARF1, MIR193A, PPP2R5D, TYSND1, TMEM161B, CNOT6L, TRAF5, LOC284788, VLDLR-AS1, LINC01465, ENSG00000260170,
C19orf12, FZR1, ENSG00000249140, DHRS11, COG8, SCAND1, ENSG00000200084, LIPE, TIMM23B, HMGN1, SND1, CELF5, ENSG00000268163, TRAFD1, ENSG00000262703, EZH2, NDUFAF3, GEMIN4, TIAM1, KCNQ5, ANTXR2, RPL24, AL732292.2, EXO1, CR2,
NAMPT-AS1, ENSG00000202360, TNC, HIGD1A, SOST, ENSG00000232098, CHRAC1, RSAD1, SLC35F5, ARMH1, ISL2, ECD, ESPL1, ENSG00000249096, AL020996.1, SPTY2D1, KRTAP4-6, Z98884.1, SWI5, SLC7A5P1, COL6A3, ENSG00000251003, GFER, ARHGAP32, AC244100.4,
ANO10, AL031432.3, RNU7-19P, TP53, SMIM26, ANKMY2, CFAP91, ENSG00000281523, ENSG00000237874, NAXD, DYRK3, ENSG00000259140, BMERB1, ZNF280B, TFDP2, ZNF407, CENPO, ADCY4, COX17, LINC03052, PDHA2, POMT2, USP47, SH3BP5, EPS8L1,
ETFDH, HECTD1, TTC38, RPS6, UBR4, AP5Z1, MCOLN1, SLC25A44, PPP2R3C, ZNF189, PSMD9, ENSG00000230091, KYAT3, RPS12, BICDL1, TRIM25, PATL1, RNA5SP135, TPD52L2, CCL3-AS1, CPEB2, FAM111A-DT, MT-TH, NARF-AS2, AC097372.1,
NSUN4, MIA3, CXCR6, AC008567.2, AC012157.2, ENSG00000274322, SPRED1, APLP2, NAPSB, B4GALNT4, GOLGA1, MED27, AL353801.3, TBC1D9, SVBP, ARHGEF40, MT-TP, HSPBP1, ENSG00000271849, UBA2, HEXIM1, FASTK, ARL16, ENSG00000227295, COPZ1,
LINC00237, SULF1, LINC00680, TEX2, OAZ1, KMT2A, ZNF184, HSF2BP, ENSG00000178734, LARGE1-AS1, CENPK, PHKG2, AC098850.2, SRPRB, USP21, CDIN1, AC114956.1, SHQ1, PI16, MACC1, ENSG00000280302, TMEM42, KPNA1, AC131235.3, PDXP,
NADSYN1, INVS, CTPS2, AC005096.1, CHID1, ENSG00000231881, WDR53, LGR4, CEP350, ACADM, SCYL3, MOCS3, TRNP1, AARS1, CYB5R1, CMPK2, ENSG00000214189, ENSG00000250634, AC083843.2, ANKRD23, AC068234.3, GALM, KANSL2, LAMTOR2, ENSG00000232202,
ZNF680, SUGP2, EMC1, HOXC4, PDK4, ELF2, NAIF1, HOMER3, CRTC3-AS1, GRIPAP1, HERPUD2, ENSG00000260282, ENSG00000259319, MRPL10, RNU6-270P, MIR4729, RNF5, LINC01535, AL590714.1, CAPN13, HPS6, NOL7, AC026471.5, TAF6L, PHF1,
LZTS3, TRPM2, RNF166, DQX1, TTPAL, ETFA, MCM8, ENSG00000278891, RARS2, PDE4A, ZNF135, AP002478.2, TEC, ENSG00000220378, CES4A, RAB12, GET1, CLDND1, SIKE1, RAB30, RNF212B, UNC13B, PLTP, ASTL, ENSG00000198948,
ALKBH7, IKZF4, CFAP70, AL132711.1, NLE1, RAF1, GDI2, RAD51C, AC087439.1, HERPUD1, DCAF11, ENSG00000278050, CCNG2, SCGN, ZKSCAN5, ENSG00000111780, UBE2I, PPIL6, PLGRKT, NUTF2, SNORD101, AKAP17A, ILRUN-AS1, ENSG00000234509, CENPBD1P,
ENSG00000270775, UHRF2, GDAP2, SEMA4F, BTBD9, CLASP1, LINC02620, DCTPP1, PDE6G, IFI6, ZNF542P, GLI3, C11orf65, NPHS1, MAP3K11, ZNF276, AC100835.1, AMFR, ASPH, SLC39A6, ZNF383, CDK7, TCP1P3, ANG, PPIE,
ZNF248, GALNTL5, PTGES3, CCZ1B, GOLGA8A, ENSG00000283117, LTA4H, ATXN2L, LOC124900339, ATP5F1C, SMURF2, GTF2F2, RAB36, HAUS5, ENSG00000279031, ZNF266, CYCS, RIOK1, ENSG00000226553, TMEM14B, BTBD19, GPNMB, FNTB, FAM187A, PDE2A,
NABP1, BIN1, RAD51-AS1, KATNAL1, PAM16, EIF6, WDR6, EIF4A3, ENSG00000224032, ELL3, AKAP10, FBF1, CLIP3, CNDP2, ZFP91, PSMF1, HCFC2, CKMT2-AS1, SLC26A8, AL139035.1, NIBAN1, CHILL1, ATAT1, HSPA1L, DTYMK,
OBSCN, CNOT10, EPCIP-AS1, FOXRED1, RPTOR, LINC01483, ENSG00000176700, MAGOHB, LZTS2, AC004771.3, BLOC1S1, AGK, CKS1B, JUNB, TOB1, NANS, REEP4, MMEL1, PRICKLE2-AS3, AC090527.3, SCMH1, KLHL32, LOC646548, H3C6, KCTD14,
ENSG00000235082, TAOK3, ZC3H3, FMC1-LUC7L2, CDKN2C, VWDE, HSPA7, ZNF582, SLCO5A1-AS1, PRSS38, CCDC63, NRBF2, ENSG00000250666, NT5DC3, ENSG00000227175, TPRA1, AC009163.7, SNRNP35, CDK18, ENSG00000256843, SNRNP70, C17orf58, MTMR12, ENSG00000204434, RGL2,
PABPC1, ALDH1B1, WDR7, CIDECP1, DMXL1, ENSG00000225446, ADD1, BCL2L11, ACYP2, DDX11L17, ENSG00000235072, LINC02280, MOB3A, AC013644.1, GALNT2, ITGA6, PSMB10, ASB16-AS1, CLTC, DCAF6, SDCBPP3, NAT10, KIF1A, KCNQ1OT1, AC020905.1,
ARL6, SIX4, QTMAN, NDUFA6, ITFG2, RNU6-438P, STARD3NL, ACTL6B, ENSG00000269749, Z99774.1, RN7SL510P, UBE2L3, ILRUN, SNORA50C, PPIL2, DAB1, LINC02282, PXMP2, STARD13, CBX1, ADGRB1, PLCG1, DIAPH1-AS1, TAC1, SCCPDH,
FAM8A1, TUFM, MYL12-AS1, RNY1, TCTN1, LOC105369885, AL360012.1, DUSP18, PEX14, PCDHAC1, HSP90AB1, WDR77, MAFA-AS1, EIF3M, AL117332.1, SAR1B, UCK1, CTHRC1, ENSG00000277108, ENSG00000261884, ZNF253, ENSG00000269307, MELTF, ABCA7, ARRDC3,
TRIP4, PBDC1, FYCO1, RUFY3, RHBDD1, PARP2, AC127496.2, RPL41, GPHN, KREMEN2, DOT1L, PNPLA3, ENSG00000279117, ANXA2R-AS1, EPHB1, GRHL1, B4GAT1, SOHLH2, ENSG00000257894, WDR11, SMC1B, GPC3, RHOBTB2-AS1, ARSD-AS1, TRHDE,
MRPL36, ENSG00000260778, ENSG00000265451, ENSG00000283266, LINC03011, ENSG00000258529, MOV10, PDCD6IP, RFXANK, BYSL, ZNF341, MYL11, ENSG00000204055, FBXO32, MCRS1, DVL3, C2orf42, C5orf34, SRSF9, ZNF224, C2CD5, TSEN34, BAG3, DIP2C, ADGRE5,
MTERF3, FASTKD1, MUL1, DNAJC3, PDCD7, PPM1K, H2BC14, ZNF816, NANOS3, TIAL1, LRP5, TAGLN3, RNU105C, ENSG00000273249, COMMD9, ENSG00000279453, PSMB8-AS1, MED8, ENSG00000274915, TXLNG, MAMDC4, POLG-DT, LOC105370047, IL18, SLC8B1,
BABAM2, LUC7L2, YIF1B, ENSG00000230337, FOXJ2, WDR91, RPF2, EIF2B2, RPS27L, TAS2R60, CENPN, FEM1C, TPI1P2, UEVLD, DIAPH1, MIR153-1, SSX2IP, ENSG00000236540, CD151, UBE2Q2, ENSG00000218772, TAF15, PEX5, ZNF628, PRKD3,
CCDC28A-AS1, CPAMD8, ANXA4, EOMES, POLN, RPA3, ENSG00000249069, KRR1, IFT46, H4C8, ENSG00000196096, SLC25A40, ZNF600, AP4E1, TAF1A, ENSG00000219487, ZNF615, SNTB2, PTGES3P4, ETV6, CHLSN, SOCS7, DIP2B, PDIK1L, EIF3B,
KIF23, ENSG00000259054, ZMYND12, PSMB9, NDUFA5, CFAP36, TRAF3IP2, CRTC1, AC243960.3, POLDIP2, RPL22L1, METTL1, SPEF1, ELOA, GRK4, AC009242.1, RNF115, AL138895.1, ZNRD2, R3HDM2, CCN4, PPIAP46, LRRC45, SFPQ, USP48,
RPAP1, IFITM9P, ENSG00000246323, MAN2A1, IFT20, SDC2, LRRC24, BCAS2, MTERF4, SAP30-DT, SP3, GALR3, CDK19, GAPDHP50, ABHD2, ESYT2, AC068672.1, RNASEH1, ORC3, NR1D1, LRRD1, ZIK1, SLC8A1, AC007686.3, UBE3B,
TMEM209, PCDH1, CUEDC2, SLC35E1, TTC39C-AS1, SGO2, ANKRD7, TTC27, ZNF767P, SLC22A7, TMEM144, GSTO1, C3orf86P, SAP30, PHETA1, EPHA5-AS1, CEP89, RNU6-851P, AL138966.2, CHERP, HOXD8, LRRFIP1, NDUFA13, GATA3, COL1A2,
RFX5, CNTRL, TPH2, DNAJC21, CEP135, KLHL28, JRK, ENSG00000238755, PRKAR1B, H2BC15, AL020997.2, TTC1, ZC3H6, DYNLL1, ENSG00000175170, AC006058.3, AP001266.2, SORBS3, SLC30A10, BDNF-AS, RBM48, RAB43, HEATR5A-DT, SNHG1, ZNF606,
SGSM1, RPL39L, HBP1, LOC339666, JOSD2, GDAP1, YPEL5, PLEKHF2, RASGRP2, LOC101927495, WDR11-DT, PLCD3, COPG1, PRELID3BP11, NFYC, ENSG00000273137, ZNF564, ZNF544, ACP1, ANKH, TCTA, TMEM243, NMNAT1, LSAMP, MELK,
MBD6, MYO18A, RPL3, CAPN10-DT, VHL, ENSG00000267278, SUPT5H, ZNF805, FOSB, LGALS9, VTI1A, AC118754.2, SNTG2, TXNIP, TADA2A, AL035541.1, C1D, LINC00316, RER1, ENSG00000244301, ZNF282, ACTR2, RNA5SP174, ENSG00000256987, FITM2,
IGSF9, ENSG00000258790, AC125421.1, PIERCE2, TNNT1, UBE2E2, BTAF1, GALNT1, MTERF2, C6orf62, ELP3, FBXO38, ENSG00000231547, ENSG00000255968, ATP13A3, RNGTT, TMEM123, ABCG1, SLC25A20, COL21A1, ENSG00000280571, TXK, PIH1D2, SOSTDC1, RNU6-1,
STIMATE, C1orf174, AC011815.1, PRKCSH, BCL7B, SLC2A9, PIH1D1, AF131216.4, TREML2, MIR606, B3GALT4, PPCDC, C2CD2L, CATSPERG, ATP2B2, ENSG00000266989, MCU, DDX19A-DT, ENSG00000229173, FGD6, DENND5B, AC004771.4, NRBP2, ATP6AP1, DCAF8,
POT1, MAP2, LINC00200, AC015795.1, MARCHF10-AS1, NOA1, YY1AP1, PLAC9, ZBTB9, UPF1, ENSG00000188002, GET4, MIR3188, ATF1, ENSG00000261429, SRSF8, SATB2, MIR3928, BMP1, CREM, EEIG2, ENSG00000260498, MRPS30-DT, EP400, FANK1-AS1,
LINC00853, BMF, TASP1, PELP1, NUP43, C4orf33, CHP2, IRF9, SPIDR, FANCD2, VAMP7, ATP5F1A, ENSG00000279879, POLA1, PTPRVP, ENSG00000226933, ZSWIM8, GAREM2, ZC3H4, TNIP3, FXR1, LMTK2, LTAP1, GRM4, YAP1-DT,
DR1, ARPC2, ENSG00000219627, DENND3, SPC24, ENSG00000273049, RP9P, CRYBA4, RAC1, MAN2A2, AC087289.2, USP3-AS1, AFF4, ZNF775-AS1, ENSG00000269755, ACHE, ALG10, AL627171.1, TSACC, KCNB1, ENSG00000276302, LNPEP, MINDY4, RGS5, CD27-AS1,
AASDH, CHGB, NR2F2, HHEX, AC069257.1, ENSG00000237945, ZFTRAF1, NPFFR2, PLA2G5, ENSG00000279401, AC087239.1, U47924.1, NUDT15, ENSG00000245526, AL022334.2, FXYD1, SMARCC1, FAM20B, ARMC6, ZNHIT6, WDR18, NUP54, ERCC8, CLUH, EDRF1,
AF213884.3, TRAIP, AL359636.1, ZNF507, DCTN2, SNORA70G, WNK3, TENT4A, GPATCH11, LY6G6D, CYP4F11, TGFB1I1, TGIF2, MICOS10-DT, PCDH10-DT, PRR7, ZSCAN9, SRRM2-AS1, ENSG00000215440, DMGDH, ENSG00000253908, SPAG1, MYBL1, TOR3A, AC037450.1,
ANKRD29, CAPN5, TMX4, AC010336.1, AC233992.3, TMEM114, POLR2G, TCF7L2, ENSG00000280440, SNRNP200, MBD2, AL137802.2, MREG, ENSG00000267191, TIMM10, ZCCHC7, EGLN3, ENSG00000255533, AC079447.1, LINC01703, UBTD1, ENSG00000245552, ADH5, ENSG00000280161, RPN1,
ADCY7, PDXK, GPATCH4, RRAS2, JADE1, GLA, CCZ1P1, SNHG3, MDM2, LINC01392, ST8SIA4, FBXO48, ENSG00000253330, BCL2L13, DLX2, MED21, ADAMTS7P4, AC005342.1, DPP9, LIF-AS1, ENSG00000205414, ENSG00000258325, COA7, AC008403.3, PRKAB1,
RNMT, DOLK, PRCD, AIFM3, CNKSR1, USP49, TCP11, CHMP1B, SELENOK, RN7SL3, CCDC32, ENSG00000232332, KLK1, EXOSC9, RBM20, LINC02945, CCDC97, SPAG17, NEBL, ATP9B, SPEF2, ATRN, PCDH9, ENSG00000253390, DNALI1,
DNAAF9, MYLIP, PABPC4, H3C4, NSRP1, AC015912.3, ENSG00000226659, DDX31, CFAP68, LYSMD3, KCNH4, USP46-DT, TERC, ENSG00000267737, YJU2, ALDH3B1, MSH5-SAPCD1, MIR145, EIF2AK3, UBE2F-SCLY, SLC25A35, ENSG00000279329, SPICP4, UROD, TMEM178A,
AMZ1, RAB4A, ETFBKMT, JOSD1, PCSK6-AS1, AC135782.3, ENSG00000264545, TEKT3, PHF5A, RNU6-1291P, FDXR, PFDN1P2, REST, PHF19, RN7SL280P, AHSA2P, PRUNE1, ATAD3C, DNAI4, SNRPD1, H2AZ2-DT, ARID3B, LSINCT5, IGLV3-19, LINC02846,
PIBF1, RIOX1, ITGA10, ZNF682, AL139412.1, TMEM45A, LRRC59, MOB1B, TBK1, NOP16, AC093734.1, ZNF75D, SERPINI1, PGAP6, NEK4, CAPRIN2, OTUD7A, ICAM5, TRIM59-IFT80, ZNF714, AL133387.1, FRG1, ENSG00000272172, UQCRQ, PDXDC1,
FBXL20, PYCARD, RNF113A, RPL26L1, PRMT7, ZNF706, ENSG00000258971, NUP37, RNASEH1-DT, AC026202.2, RUSC1-AS1, SLEAR, RFC1, ENSG00000176222, ENSG00000232105, PDE3B, TMEM143, BSCL2, MTMR9, PIK3R4, HNF4G, NRIP1, AIG1, ENSG00000214347, ENSG00000250174,
RDH13, SERHL2, ZC3H12C, VXN, AP000692.2, ENSG00000277112, UTP3, TMCC3, ZNF329, VCF1, ALG5, AC022146.2, TRIM5, OSBPL8, PIGK, CDSN, MINCR, GUSB, AC098934.4, ECM1, ENSG00000279086, SNORD116-10, ESCO1, REV3L, KHK,
ZNF114, TRIM35, ENSG00000272524, SMYD4, KRAS, ENSG00000213104, CTSC, CHI3L2, ACOT13, SLC30A6-DT, SCARB1, DDX11, MIR34AHG, PKNOX1, ATXN10, EPM2A-DT, ENKUR, CLNS1A, DNAJB12, EBI3, MIPEPP3, ENSG00000227685, BHLHE40, ENSG00000253603, XIAP,
SHANK1, ENSG00000272645, C11orf98, GALNTL6, HSD17B8, PRPF3, TK2, PAFAH2, SSU72, EXOC8, URI1, LOC101929408, GFI1B, LRRC63, FASTKD3, SMG7-AS1, NKX3-2, SPRY2, ZNF321P, ENSG00000266969, MRPS30, IREB2, RBM15B, ZFHX2, SGCA,
FJX1, ENSG00000270705, WIZ, MIR4773-2, MAPKAPK3, BBOX1, OCA2, RNF207, SLC16A7, GFPT2, TK1, RRAGB, ENSG00000263809, A1BG-AS1, ENSG00000274051, GNL3, CRYZL2P-SEC16B, TMSB10, RPS28, MED30, BAZ2B, TOGARAM2, MEA1, ENSG00000280717, HAX1,
ZNF839, ENSG00000225975, RNU6-662P, MLEC, RN7SKP119, HSBP1, ARID4B, MIR933, EWSR1P1, RTTN, CAGE1, TIMM23, RNVU1-3, MTOR, SF1, RAB3A, DPH3, ENSG00000093100, ADARB1, NRAD1, KBTBD6, TIMM8A, KHDC1, TES, KBTBD8,
ZNF595, CEBPA-DT, ABHD13, RGL1, RB1, MRPL47, ERAL1, GNAS-AS1, CYBC1, PPME1, KICS2, CDC42EP4, ENSG00000182621, FKBP14, ERMN, IKBIP, PRKAG2, AC009623.2, TRBV6-3, ZNF2, ANXA5, LAMTOR5, ENSG00000273537, SAMD11, CENPF,
NCOR2, DLD, ALKBH5, IPO9-AS1, TP53INP1, PPM1A, AC093904.1, LYST, AL645939.4, ATP7B, HNRNPC, ENSG00000248621, GEMIN2, FRG1FP, TTYH1, ENSG00000271049, ENSG00000272762, MIR210HG, CTIF, ATP6V0D1, NR1H3, WBP4, GOLPH3, MRGPRX3, SIGLEC6,
TRAF7, RNU1-38P, TRAPPC13, C10orf88, ENSG00000254635, PSMA1, RNF44, ZNF860, ENSG00000224324, RBM5, HPS4, SMPD2, ABHD3, PWWP3A, AIF1L, MED20, PRAME-AS, ENSG00000253669, LINC02159, ENSG00000226435, AL031710.2, MCM3, SPATA17, PPIL3, LOXL2-AS1,
ZNF300P1, AC018553.2, C8G, RPL10P12, STAT4-AS1, DDB2, TMEM170B, ENSG00000260806, ENSG00000235159, ADCK5, CAST, SLC2A3, CENPS, PIWIL2, NOAZFP, AP5S1, KCNAB2, FZD1, TNRC18, SF3B3, TDRKH-AS1, PRKAA1, C18orf32, SH2B1, ELK1,
PSMD10, NDUFA11, KMT2D, RN7SL736P, KCTD10, RPS3A, ZNF592, ARMC5, DUSP11, LOC124901355, AC074135.1, RNU6-1236P, CDK16, ENSG00000228816, MED13L, AL162497.1, DOP1A, MIR4519, ENSG00000263884, PGGT1B, MLH1, PRANCR, AC013553.4, ENSG00000229334, ENSG00000282995,
PARVB, KLHL8, ENSG00000277124, SPRYD4, KATNA1, ARNT2, GCLC, EMILIN1, EIF5A2, EPPK1, RMP24P1, AC125494.1, RP1, AC009133.3, RPS20, JSRP1, TMEM139, MIR6080, TRAK2, KLRG1, ENSG00000244493, ECT2, MTARC2, CCNH, COMMD2,
ENSG00000227203, RHBDD2, TRIP11, RPL4, TMPO, PRKAR1B-AS1, UBAP2, RNA5SP105, PARP12, BRD9, CLSTN1, POMP, PHB1, KCTD3, ASL, ZNF606-AS1, ZNF391, FHIP1A-DT, MLF1, RTEL1-TNFRSF6B, ENSG00000245322, AC044873.1, CMPK1, PPID, RBBP4,
CEBPZOS, ASCC3, IQCC, LOC105371062, TMOD2, CDCA2, TRADD, C1RL, FCHO1, RN7SL482P, TTLL12, CHD7, LINC00635, STON2, PPWD1, TSFM, PEX2, TMC1, MIR5087, Y_RNA, SH2B3, TDG, UBE2O, AC073508.3, AATBC,
SSC5D, FKBP1A, RORA-AS1, RPL13AP19, MIR3199-2, FADS1, SETX, RFX2, CORO2B, LRRC4C, LOC124906892, CARD9, PTPDC1, LOC124905951, BAIAP2, MSRB2, DHRS7B, AC115618.1, SLC5A10, ZNF728, AC026691.1, PGAM1, XXYLT1, ENSG00000273106, ILF3,
BAIAP2-DT, OSBPL9P5, CDK6, ABITRAM, DNAJA2, ENSG00000278586, SLC25A45, ARPC5, TOMM70, RNU6-1149P, RPL11, WDR35-DT, MT-TY, ENSG00000258657, AC008154.1, RNU5E-4P, CBLL1, CALCRL, SRSF6, DCXR, DDX59, ENSG00000260729, ZNF17, OTUD6B-AS1, ENSG00000280419,
ACTG1P25, POLR2D, TSNAX-DT, ERGIC3, CMC1, PTPRZ1, TBL3, AC010487.3, NRG1-IT1, LOC124900275, YARS1, SUPT16H, SIL1, KRTAP5-5, TMEM41A, CRYZL2P, AC110769.2, AC025287.2, ENSG00000258101, VPS13A, ENSG00000270177, ENSG00000229652, MSH3, ENSG00000243491, VPS37D
